Organism: Danio rerio
Source: ZFIN single-gene phenotypes, by affected structure or process
Aspect: biological process

Genes whose perturbation gives this phenotype (18):
- gmds (GDP-mannose 4,6-dehydratase): (process quality) gmds<p31erb/p31erb> ZDB-PUB-101115-11
- mecp2 (methyl CpG binding protein 2): (disrupted) WT + MO3-mecp2 ZDB-PUB-170404-4
- tardbpa (TAR DNA binding protein a): (process quality) WT + MO1-tardbpa ZDB-PUB-170505-3
- tardbpb (TAR DNA binding protein b): (process quality) tardbpb<fh301/fh301> ZDB-PUB-170505-3; (disrupted) WT + MO1-tardbpb ZDB-PUB-210128-18
- fignl1 (fidgetin like 1): (decreased occurrence) WT + MO1-fignl1 ZDB-PUB-180315-3
- musk (muscle, skeletal, receptor tyrosine kinase): (decreased occurrence) WT + MO2-musk ZDB-PUB-100223-5
- dla (deltaA): (process quality) dla<hi781Tg> ZDB-PUB-101115-11
- gfpt1 (glutamine--fructose-6-phosphate transaminase 1): (delayed) WT + MO1-gfpt1 ZDB-PUB-110214-35
- mtm1 (myotubularin 1): (disrupted) WT + MO1-mtm1 ZDB-PUB-110429-5
- lpin1a (lipin 1a): (disrupted) AB + MO2-lpin1a ZDB-PUB-210120-2
- gan (gigaxonin): (arrested) AB + MO1-gan ZDB-PUB-190911-9
- mfn2 (mitofusin 2): (decreased process quality) mfn2<hu3528/hu3528> ZDB-PUB-130712-16; (disrupted) ml2Tg + MO1-mfn2 ZDB-PUB-101027-4
- dok7b (docking protein 7b): (decreased occurrence) WT + MO2-dok7b ZDB-PUB-100223-5
- ache (acetylcholinesterase (Yt blood group)): (disrupted) WT + MO1-ache ZDB-PUB-210128-18; (process quality) ache<sb55/sb55> ZDB-PUB-020107-3
- fus (FUS DNA/RNA binding protein): (process quality) WT + MO1-fus ZDB-PUB-130710-11
- smn1 (survival of motor neuron 1, telomeric): (process quality) smn1<fh229/fh229> ZDB-PUB-090716-19; (process quality) smn1<fh231/fh231> ZDB-PUB-090716-19; (process quality) smn1<fh230/fh230> ZDB-PUB-090716-19
- notch1a (notch receptor 1a): (process quality) notch1a<b420> ZDB-PUB-101115-11
- lrp4 (low density lipoprotein receptor-related protein 4): (decreased occurrence) lrp4<p184/p184>; ml2Tg ZDB-PUB-180622-30; (decreased occurrence) lrp4<mi36/mi36>; ml2Tg ZDB-PUB-180622-30

Further genes annotated to more specific terms (5):
grna, inpp5ka, spg11, wnt11, zfyve26

Phenotype: neuromuscular junction development
A process that is carried out at the cellular level which results in the assembly, arrangement of constituent parts, or disassembly of a neuromuscular junction.
Identifier: GO:0007528
Synonyms: neuromuscular junction organization
Parent terms: is a synapse organization
Child terms with annotated genes: establishment of synaptic specificity at neuromuscular junction (1); synaptic assembly at neuromuscular junction (1); skeletal muscle acetylcholine-gated channel clustering (9); neuromuscular junction development, skeletal muscle fiber (1)
